GeDiPNet 2023
Organism: Homo sapiens
Source: Enrichr
Each entry lists genes associated with a disease.

TMEM138, TMEM237, TMEM216, CC2D2A, CEP290, ZNF423, TMEM231 (Arima Syndrome)
CXCL9, CLEC11A, APOE, SPP1, TNFRSF11B (Common Carotid Artery Stenosis)
BMP4, TGM1, RBP4, PARP1, LRAT (Vitamin A Deficiency)
POMC, DIMT1, KIF2A, HSD17B4, CRH, TSC2, TSC1, UPB1 (Spasmus Nutans)
RPL5, PMM2, PTPN11, DIPK1A, TP63 (Aplasia Of The Ovary)
IRX2, NUTM2B, YWHAE, TERT, BCOR, NUTM2E, TBX18 (Sarcoma Of Kidney)
DOK7, RAPSN, MYOD1, MUSK, NUP88, SLC18A3 (Fetal Akinesia Deformation Sequence)
CLDN16, MAGED2, ENPP1, SLC34A1, CLDN19 (Medullary Nephrocalcinosis)
SKIC3, FIBP, SOX4, MAP2K1, SLC2A1, NUP214, SHOC2, MTOR (Facial Dysmorphism)
FUCA1, LETM1, STK11, NELFA, NSD2, HOXD13, PLG, DHCR7 (Congenital Gallbladder Anomaly)
MED12, KMT2D, FLNA, RARA, SETD2 (Phyllodes Tumor)
EFEMP2, COL5A1, ELN, ALDH18A1, FBLN5 (Bowel Diverticulosis)
ERG, ETV1, EWSR1, ETV4, FLI1 (Skeletal Ewing Sarcoma)
RET, EDN3, GDNF, BDNF, PAH, PHOX2B, MYO1H, ASCL1 (Congenital Central Hypoventilation)
IL1A, IL1RN, IL1B, RBM26, FLACC1, ATP1A4, TNF, FNBP1P1 (Anthracosis)
IFNG, TSC2, TSC1, MN1, TBXT (Chordoma)
CDKN1C, CSRP1, DDX1, PTEN, CELSR2 (Endometrial Hyperplasia)
COL1A2, COL1A1, SPARC, CRTAP, P3H1 (Lobstein Disease)
COL1A1, COL5A1, COL6A2, SHROOM4, GDF5, DYNC1H1 (Congenital Hip Dislocation)
DSP, SCN5A, NKX2-5, TRPM4, SCN1B (Hereditary Bundle Branch System Defect)
CSF3, APC, NAB2, BCL2, STAT6, TNF (Soft Tissue Neoplasms)
CCDC88C, THAS, CCND2, SIN3A, HYDIN, CRPPA, IFT122 (Hydrocephalus Ex-Vacuo)
IFIH1, THRA, NKX2-5, CEP128, TSHR, TSHB (Congenital Hypothyroidism, Nongoitrous)
SHANK1, OGG1, PTEN, DISC1, AKAP5, CAMKMT, FGFR2, CLN6 (Developmental Dyspraxia)
FKRP, POMT1, GMPPB, POMT2, POMK, POMGNT1 (Congenital Muscular Dystrophy With Cerebellar Involvement)
FKRP, POMT1, GMPPB, POMT2, LARGE1 (Congenital Muscular Dystrophy With Intellectual Disability)
BRD4, RAD21, NIPBL, SMC1A, SMC3 (Congenital Muscular Hypertrophy-Cerebral Syndrome)
IFNG, NF1, TSC2, TSC1, TMEM94 (Optic Nerve Glioma)
DPAGT1, GFPT1, GMPPB, ALG14, ALG2 (Congenital Myasthenic Syndromes With Glycosylation Defect)
ACTA1, NEB, KLHL40, KLHL41, LMOD3 (Congenital Nemaline Myopathy)
IL7, RHOH, TMC8, CIB1, TMC6 (Epidermodysplasia Verruciformis)
WT1, PAX6, KANSL1, PAX3, RPS14 (Contiguous Gene Syndrome)
HOXA11, FYB1, MECOM, MYH9, WAS, GATA1 (Congenital Thrombocytopenia)
SLC24A3, TRIM9, CHN2, COL21A1, TMEM182, CPVL (Reactive Psychosis)
IL33R, TLR1, PVT1, STAT6, LPP, IL18R1 (Allergic Sensitization)
MAG, OPA1, CYP1B1, MYOC, DNM1L (Temporal Pallor Of Optic Disc)
ACTA1, SELENON, OPA1, PEX6, CAPN3, ANO5 (Contracture Of Hamstring)
RASGRP1, PRKCD, CASP10, FAS, FASLG, TNFRSF4 (Coombs Positive Hemolytic Anemia)
HPGD, PIEZO2, GDF5, SOST, IKBKG (Mallet Finger)
NDUFB11, IGSF3, TRPS1, PAX3, TP63 (Atresia Of Nasolacrimal Duct)
